# BOLA3

Organism: Homo sapiens
Source: miEAA, miRTarBase mature

microRNAs (15):
hsa-miR-5583-3p, hsa-miR-8076, hsa-miR-369-3p, hsa-miR-5692c, hsa-miR-944, hsa-miR-4517, hsa-miR-1468-3p, hsa-miR-556-5p, hsa-miR-3688-3p, hsa-miR-5093, hsa-miR-5692b, hsa-miR-548p, hsa-miR-374b-5p, hsa-miR-203a-3p, hsa-miR-374a-5p
